# dorsomedial preoptic area, intermediate part

Organism: Mus musculus (genes given as human orthologs)
Source: Harmonizome dataset Allen Brain Atlas Adult Mouse Brain Tissue Gene Expression Profiles
Set type: tissue
Association: gene-tissue associations by differential expression of gene across tissues
Measurement: gene expression by in situ hybridization

High expression (589):
NLRC5, PBX1, INS, ANKRD65, TEX22, GCC1, PRSS37, BICDL2, METTL1, ENO4, ZBTB14, TRAPPC14, OR51A7, AR, ECEL1, TP73, PIERCE2, PHOSPHO2, SLC5A8, VPS51, RPF2, XRRA1, TTLL4, KCNK16, PCYOX1,
RPL3L, ANKRD1, RALB, HMGB4, TFAP2E, VPS28, PEX7, RAB4B, TMEM190, TPO, MAP3K11, CHD1L, TYMS, MESP1, RFXANK, NT5C1B, PHF13, BLOC1S2, DTX4, APOA1, GPR22, MEST, COP1, NDFIP1, SPINK1,
SORCS1, CPSF4, WSB1, BSDC1, ARVCF, ACTRT2, GRIK1, TMCC3, VCL, BLCAP, PRPS1L1, IL36A, CMTR1, NUP88, ASIC3, MC4R, CDK5RAP3, SZRD1, PGR, ZFHX3, CIRBP, CLDN14, C14orf180, TXNDC2, SGO2,
CPLANE1, LOC728392, GNPDA2, TLR8, ATXN7L3B, ZBTB21, FRMPD2, DICER1, MZT1, CDCA7, ZSCAN20, LHX6, CIB2, NASP, RNF186, NTAN1, ITGB3, ZBTB5, PEX3, MTTP, CYP17A1, HOXA10, NHEJ1, OIT3, ZNF518A,
NGB, TRAT1, SNX4, SLC35E3, KDM5A, CYB561A3, SIGIRR, PAK1IP1, ATG16L2, MBD3L1, CEBPE, KLHL36, TMEM179, RPS15, XDH, SCARB2, LMOD3, PNOC, PRPF38A, PDS5B, KPRP, DLG5, P3H3, CRYZL1, TBXA2R,
GPC3, PDIA6, GC, LRRC10, NEO1, DNTT, GNB3, MINAR2, TMEM183A, SEMA3C, ANKRD2, BAG2, BCAP29, DOP1A, KLHL21, SEC61A2, REV3L, NEMP2, CCNJ, ZFP30, CADM1, TMEM215, XPO1, DCP1B, NUDT16,
HYPK, PCDH17, HESX1, SLC25A29, NPY2R, PLA2G3, NIPAL4, TRA2B, DYNC2H1, TBC1D10C, ASB7, MXD3, PCDH8, ACVRL1, USP43, SMO, EPM2AIP1, CLEC4G, N4BP1, RTL3, IL1B, FAM53C, VAV1, STOX1, IQCB1,
GRID1, GAL, ARHGAP27, TLR1, NUP58, BMP10, NRG4, RSPO1, RFC5, TMEM86A, NENF, RNF25, TEAD2, HP1BP3, GRXCR2, PRPF6, BAG4, TSLIG3B, TIFA, WT1, DERL2, TOMM20, FAM50A, WFDC9, CUL4A,
EXOC3L2, PRDM1, PRG3, NGFR, PALS2, ARID3A, EXOSC7, THAP4, IDH2, CCT7, GBX1, C4orf33, ZNF593, SLC40A1, NMU, JADE3, ESR1, PCED1B, FGF23, SLC26A3, SMARCA4, CCT5, CYBB, OR1I1, LECT2,
RAD51B, RD3, GFRA1, CYP24A1, RPS21, TCF21, PPP1R3A, TMEM229A, ADAMTS18, NTSR2, PHF6, TLL2, RING1, ZNF483, ERMAP, GOLGA7, KTI12, FBP2, BIRC2, PUS7, VAX1, PLA2G4F, ARMC10, APBA3, LTF,
MRPL50, PIGY, CNTNAP2, AAMP, MAGED1, YIPF7, APOBEC4, FOXJ2, CENPN, TOP3A, VCPKMT, CACNA1D, SHMT1, SCML4, PRELID1, XPO6, PARP8, TRIM40, LOC102288414, SLC12A1, NTS, ABCB10, IFIT1, ULK3, UBTD1,
USP11, SYNJ2BP, N4BP2L1, ORMDL3, FBXL18, TOP1MT, SHC2, RAD54B, ALOX12, MAP1S, USP27X, RBL1, PDZRN4, PRMT1, FGF14, PARD3B, HEATR1, GPR101, AKAP8L, RABIF, LRRC15, UCN3, TDRD1, COQ8B, KRT24,
SLC15A4, CEACAM20, GZMH, PSMD14, EFNA5, ALPK3, IL36R, CNOT6L, STARD3NL, MESD, SLC67A2, S100PBP, FTSJ3, CAPZA3, SH3BP5L, ERG, CD163, MTRF1L, MRGPRE, PRPF19, PNCK, MARCHF7, ARHGAP4, HAP1, RAB27B,
P2RX3, KLHL10, MBOAT7, CPXM1, USP29, FAM174C, ZNF446, DDX55, POLQ, DAAM1, SPCS2, OXT, ANKRD34A, SLC22A17, GAP43, NR2F2, CRH, ZFP92, SOCS3, TM4SF20, FERMT1, FREY1, RHBDL1, PHC3, TRHR,
CPB2, TMEM266, RNASE13, MAGOHB, THSD7B, ZFP57, ISX, ALDH1B1, RHBG, SPMAP2, ZBTB2, ANGPTL7, HORMAD1, HSD3B1, RXFP3, PODXL2, LMLN, RTL5, TCF3, COPG1, TOR1AIP2, KRT14, FNDC9, MFAP2, HSPE1,
DCT, HSD11B1, SENP7, PAPPA, TRIM55, CRNKL1, LPCAT1, ARRDC2, DYNC2LI1, EEIG1, LGALS12, SH3GL3, PEG10, ITPRIP, AHCY, CHDH, FAM185A, STPG4, HOXA7, MEOX2, CD300LG, PCDH11X, WDR12, DOCK6, CD36,
TXNDC5, FGD6, REG4, ABRACL, C12orf60, OR6B1, BYSL, CST5, FRAT1, MYO1A, VPS72, TPCN2, MTIF2, HERC1, DHFR, GABRG1, ING5, PLA2G6, MKNK1, RNF183, TNPO1, ADAM12, PAK3, ZBTB34, TUBG2,
GTPBP4, CD38, TBX6, GALNTL6, CAPZA1, CCL11, BTLA, IKZF3, ZNF551, GLG1, EFCAB9, P2RY2, BMF, CIMIP6, GALNS, FOXD4, QPCTL, ORMDL1, TMX4, NNAT, ERP29, PSMG1, S1PR3, BICC1, NME3,
MRM2, CAV3, ATP11B, CDKL3, FER1L5, MPL, IDH1, ARHGEF15, CNOT10, RFLNB, SPMIP10, RDH12, PRF1, PALM3, QNG1, PSMD3, EHMT1, PRRC2B, GAD2, STRIP1, ARID3B, P2RX1, CAPN7, PLEKHA3, FANCL,
HAO2, NDN, CALCR, LIPT1, PRLR, COLEC11, XPC, ISG20L2, RNASE6, FMO5, ASB15, FZD2, CEP68, GDF15, UNC5D, FAM209B, ITGAM, PDE11A, LSM11, EXOC7, ADGRG6, SLC35F4, CNN2, ERICH1, GSTZ1,
ADHFE1, DBX2, PPRC1, ASB4, C17orf58, ITIH3, MYD88, PPWD1, CBX5, SLC32A1, PNMA2, TBK1, ESR2, PIK3C2G, MYL2, CELSR3, DPP7, CAPN13, GRTP1, PFDN2, TBCK, GEMIN5, STRA13, TMX1, RESP18,
CASP4, VSIG2, RFTN1, C19orf44, OR6F1, PCDHGC4, GTSF1L, SLC38A10, GNRH1, PPIL1, WNT16, IFT74, CSPG4, KANSL1, PSME1, SYTL4, MYG1, PPT1, CDK5RAP1, LANCL3, LCN2, SHROOM1, LY6H, ASCL1, HES1,
IL4I1, GAREM1, NSUN2, LRRC25, WDR74, GLO1, C1QC, CD99L2, SCAP, ZNF839, CCDC18, C14orf39, TIAL1, TEX56P, TIMM29, GALNT1, GTF2H2, TEDC1, COMMD2, PDCD1LG2, AASS, SDK1, ODF2L, MTIF3, EXOC3,
PRSS50, ADAM30, RP1L1, RCN1, UQCC2, CHD5, TRH, AQP8, TNFRSF10A, TUBGCP2, ARR3, SEC61G, LMAN1L, SLA2

Low expression (575):
PCDHGB1 CACNA1S MBD1 MRRF CDK5RAP2 NUP155 NRN1L FBXO48 TUBB1 IFNB1 PDIA5 PLA2G2D MORN5 MYBPHL GALNT9 DSN1 ZKSCAN3 MED20 VWA5B1 MUCL3 POLR1B ADGRA2 PHLDA2 AMZ1 DNAI1
OSTN BCDIN3D UBAC1 ARHGEF28 KAZALD1 FOXP3 MSL1 SPATA4 TDRD9 ACACB IRAG2 MAK16 AGXT2 LIPF KCNJ3 TMEM87A HOXC5 CCDC33 TNFAIP8 HTRA4 ZNF672 MFAP4 KLHDC7A NOL10 FAM78A
JMJD4 SPA17 SAMM50 IQUB DDX51 RBFA NFYA GNB5 CD164L2 MATN3 DRC9 PRKAA2 TBL1XR1 QTMAN LRRIQ3 EML4 KIF20A INSR PLXDC1 F5 CEP43 SSTR5 ZNF800 LIG4 TIGD5
ERF UPP1 ACTL6A SSU72 KLHL31 MON1A TANGO6 LARP6 VPS18 GLIS3 LATS1 NFIC OTUB2 HEMK1 NOX1 CWF19L2 IL9R CCDC93 TTC23L MAD2L2 PLGRKT KDM7A ENO1 SSTR3 SCNN1B
KIF1C PRR29 TAF2 KRT71 LPXN SUN1 LSMEM1 TRAPPC6A CDV3 QRICH1 NEUROD1 FARP1 TGIF2 KIF13B WWP1 SORT1 OLIG3 RDM1 PHF21A TRADD CCDC13 TNKS2 STK39 GPR84 CRISP1
RAB34 GNA12 DNAH14 FBXL15 PIRT MEX3A INTS6L ERCC3 RWDD4 RNF181 SYVN1 ELP4 RNF126 OR3A3 KCTD18 SRSF9 MTPAP MCM2 ANTXR2 GLT8D2 CAMSAP1 MTCH2 SYAP1 PLA2G2E NAALADL2
MFAP3L ZNF780B RGS6 PYCR1 HSH2D GK5 ADAD1 RMND5A PHF24 TEDC2 POLR1C KRT73 ITIH4 RAB38 MDFIC NIM1K RARA ARHGEF2 LOC101928761 ARAP2 SV2B IL12B BLZF1 ADORA1 TMEM184C
ATP2C1 CFAP43 FBXW5 SEC23A C3 C6orf120 GPCPD1 HMGCL ABCA5 DMGDH APOBEC2 ZFP62 LUZP2 CBY3 MAN2A1 TMEM81 CLDN23 BZW2 ARSA TRAK1 TENT4A RNF112 FBXO46 PSMB3 PKLR
ARL14EPL SVIL PAIP1 RP1 NOTCH1 TAF1B HEXA TTC21A PCDHB11 ZBTB26 ARL8B SMYD4 FUT2 SHROOM4 P3H2 MKKS OR51T1 WDR89 COX17 KRT77 MYF6 S100A9 RAB11A DEXI DENND1C
KMT5A PDGFA ATP8B1 NUPR2 RXFP4 ARMC3 SOCS4 TYK2 CCDC87 KLHL27 MINPP1 CPD HELQ TOMM22 ZNF235 KLHL12 ZNHIT1 CEP85 MRPS2 COQ8A IGF1R RIPOR3 GFOD1 TMEM232 ZNF438
SIAH3 SECISBP2 BRPF1 TNMD SNAP23 COXFA4L2 PLPPR1 PCCB ZNF8 DUOX1 GTPBP1 ABHD6 HDAC4 FBXW8 GPR4 CRTC1 NQO2 SOAT1 VPS13A UBE2G1 GTPBP3 CBY2 RPGRIP1 SCO1 ADCK2
RIBC1 PTCD3 PRSS56 DSP TTPA DPH1 CEP72 CD2 CYFIP2 DCLK1 STARD8 CAPN1 BICD2 EME1 SLC3A2 SAMD15 TFIP11 C19orf18 TRIOBP FYRD1 PODN ZNF638 ACOX2 TSPAN12 MKNK2
GTF2E1 PIK3C2A OR51I1 EHBP1 TRMT10B USP51 RNF4 PIGG RASL11B UBE2R2 SPATC1 MTHFD2L SLC17A7 LYSET RAP1B LZIC GARRE1 OSGEPL1 HIGD1C FGF5 ZBTB18 C1QTNF5 NKAP CTHRC1 OR1M1
HHIPL2 POLA2 HS6ST1 CRIPT PCDHA13 SLC16A12 SCUBE3 TBC1D12 LAMC2 CIT RBMX JAK2 GPR152 CSGALNACT2 NUDT12 APEX1 FAM107B RPS6KA3 ORC1 B3GALNT2 NCAPD3 HAUS3 RWDD1 ATP6V1H PSCA
POLE4 ZNF717 TPCN1 YEATS4 OR5J2 GRM4 ACTG2 EIF1AY SCX ITPKB TPD52L3 DDX4 PCF11 PLEKHO1 LIAT1 IWS1 CCR9 CKB WLS CPS1 FBLN5 OFD1 TTLL7 CD70 HP
ST3GAL6 ZFAND2B SIAH2 SKP2 SPRY1 TCEAL5 PKD2 POP5 PTGDR2 SCRT2 TOPBP1 PSMD2 MAP1LC3A CNTRL PPP1R14B ZMAT3 ZFP2 PAPLN GTF2A1 C8A LIM2 ADIPOR1 DESI2 PEDS1 FHIP1A
OARD1 ATG9A CLVS2 BRAF MYOG GRAP ADCY1 OTOP2 TUSC1 DBNDD2 MED23 RSPH14 KIF2B LYPLA2 UEVLD C16orf90 AOAH AGFG1 NDUFAF4 SIAH1 TEX30 C4orf50 KIAA0825 RAB3IP STK38L
SLC34A3 HOXD3 ANKS1A NCAPD2 SCN11A C11orf87 NETO2 TRIM60 VSIG10 KCNMA1 PRDM15 ERBB2 SSNA1 UNC50 GALE NKAIN2 MIX23 FAM131B GALK2 MAB21L3 CNST PFAS ATP2A3 LPAR2 ZNF212
PPIL4 RIMS4 ME3 ARHGAP9 EVC2 FZD9 WDFY2 PPFIA1 CIC AHR KYAT3 CDH26 MED22 SLC37A4 SH3BGRL2 NDUFA3 LMNB1 RTN4R ZBTB17 SHMT2 PCYOX1L LRRK1 TOB2 SLC4A5 OGFRL1
PRXL2C TAS2R31 IPO11 EPG5 PNPLA5 LYRM1 RNF182 BHLHA9 CGAS PRRT3 COX10 STARD10 SERTAD3 BMAL1 ASPRV1 ZNF706 FNDC4 WDR83 SLC37A2 FAM91A1 SYNDIG1L INPP1 MOB3C ASAP1 CD40LG
BTBD2 ZNF266 SPATA3 SEPTIN5 RPUSD1 UFD1 HPGD EIF2AK3 ABCA1 UCP3 RAB4A GXYLT2 STAT5A SGF29 PABPC1 CBLN3 INSYN1 FOXI2 TCF19 PGS1 MOB1B SLC29A2 PLPP6 PGBD5 C1orf159
LGALS3 TMEM263 CDH17 NDUFB6 ARL1 GLI2 NRN1 CCDC43 YIPF6 CENATAC ACTA1 CPM ACTC1 SLFN12L TLL1 PAXBP1 ADAM18 TAF7L TRIM63 GLRX3 MEFV PRKAG1 KRT39 BLOC1S5 F11
KCND1 ACVR1 NR1H2 TSEN54 EXOC2 COX20 COQ6 MED24 ZNF180 WTAP CXXC5 PAN2 H1-2 SUPT4H1 BRCC3 SPRED2 LDHC PARG RPA3 EID2 RCC2 ZDHHC24 EPN3 OCA2 NLRP10
